Organism: Schizosaccharomyces pombe
Source: Gene Ontology annotations
Aspect: molecular function
Evidence codes: IDA direct assay; IEA electronic annotation; ISO sequence orthology

Genes annotated directly (2):
- alg2 (mannosyltransferase complex subunit Alg2): enables, ISO
- och1 (Golgi alpha-1,6-mannosyltransferase Och1): enables, IDA PMID:11231017; IEA

GO term: initiation-specific glycolipid 1,6-alpha-mannosyltransferase activity
Catalysis of the transfer of an alpha-D-mannosyl residue from GDP-mannose to Man(8)GlcNAc or Man(9)GlcNAc via an alpha-(1->6)-D-mannosyl-D-mannose linkage to form Man(9)GlcNAc or Man(10)GlcNAc, respectively. This is the first step specific to the biosynthesis of the outer chain of yeast mannoproteins.
Identifier: GO:0033164
Synonyms: glycolipid 6-alpha-mannosyltransferase activity
Parent terms: is a alpha-1,6-mannosyltransferase activity
